PMC11125956__F13
Homo sapiens, Harmonizome dataset PFOCR Pathway Figure Associations 2024

B Cell Receptor Signaling Pathway, KEGG (Pathway Figure Optical Character Recognition, )

Study: PMC11125956
Link: https://pfocr.wikipathways.org/figures/PMC11125956__F13.html
Set type: pathway
Association: protein-pathway associations extracted from figures in published literature
Measurement: association by literature curation

Genes (15):
GRB2, CD19, CD22, BCL10, CD81, BANK1, LYN, GC, BLK, RASGRP3, SYK, CD72, BCR, BLNK, BTK
